Organism: Homo sapiens
Source: Harmonizome dataset DepMap CRISPR Gene Dependency
Set type: cell line
Association: gene-cell line associations by sensitivity of cell line to gene knockdown
Measurement: relative cell proliferation

Genes (726):
ZNF700, JADE1, SAMSN1, MAML3, NRIP1, ASAP1, LMO7, MERTK, AXL, PDCD1LG2, GATA1, RFX1, INSL6, LCA5L, KCNV2, CREB3L3, ZNF493, SLC5A6, NANS, MICU1, UCHL3, ST3GAL3, SLC39A13, KANK2, H2BC7,
FIRRM, ABRAXAS2, GPC5, GNE, ZNF592, LMO2, RALGDS, DGKD, DGKZ, TSC22D4, OR51B4, CMAS, GRK6, INSL4, CTDSP1, WDR81, ZBTB10, RAB40C, SLITRK5, DOCK9, PFKM, NR5A1, KLF1, H3C2, VLDLR,
KLF12, FIGNL1, ANKRD24, AFF1, EBI3, CSTB, TRIM34, BRCC3, SPI1, ZFPM1, HDAC7, CD274, SPPL3, SAMHD1, OR52N1, CHD7, AP5S1, CCDC77, CCNL2, TRIM71, ZNF100, CUL7, ZNF878, LYSET, MAPKAPK5,
IL27RA, BTBD18, CBLN3, CLPP, ABCB9, WDR37, ODAD3, MCM8, HIC2, ZNF281, TRAF3, NACC1, FLVCR1, ZSWIM4, SLC35A1, RUNX1, CCDC47, DMXL1, AGPAT5, USB1, WNK3, GAB2, KCNJ4, NXNL1, MEF2C,
TMEM119, WDR20, H3C3, XPNPEP3, MTMR14, SLC10A2, TCEA3, CYP1A2, TNPO2, THSD1, BORCS8, KCTD21, ZNF296, ZNF446, SAPCD1, MED13L, BRME1, MDK, KCTD5, MYO9B, SPAG7, FAM53B, PGGHG, UPF3B, NSUN3,
CUX2, PRG3, SDSL, NCDN, MAPK6, ELF2, TTC31, VAPA, TPK1, GNB1, UPK2, MALSU1, SCAF11, FBXO28, GCLC, IL17C, UNC13A, SHD, ITPKC, VN1R4, ZMIZ1, FLCN, SLC29A1, TRIP12, MSL2,
TRMT1, H3C12, GJA9, ZBTB2, YIPF6, H4C5, PRKCG, PRXL2A, CC2D1A, MAST3, SEC23B, BCL11A, CLDN14, SLC52A2, PTPN6, FOXN2, H3C7, SPATA2, SLC22A4, DHX58, COMMD6, SLC52A3, VDR, CYLD, SCAF8,
GALP, PNRC2, COX14, PLA2G12A, ALKBH1, RLN1, CARD9, TMEM161B, ZNF200, ZNF34, SLC27A4, COG5, GPR25, PPP5C, MBD3, HFE, NCOR1, MAP2K2, PITPNM2, FNIP1, CMKLR2, PER1, TPSG1, GNPNAT1, IER2,
PGP, H2BC14, CMTR2, ZNF410, SLCO2B1, NT5DC3, ZFYVE19, NANOS3, PTP4A2, ZNF98, HDGFL2, SRSF9, MRPL52, OGA, RPEL1, UGT2A3, TMEM208, NPPB, SFMBT1, BAG6, MIIP, FBRSL1, ACSL6, DNAAF5, H3C10,
VKORC1L1, NWD1, RAF1, PACSIN3, CLPX, SH3BGR, VIL1, SIPA1L3, SET, CDK13, CCAR2, DLGAP5, KCNJ15, CETP, MRGPRE, FKBP10, MYOM2, LRRC55, SLC48A1, MPV17L2, PUS10, SMIM11, FDFT1, FAM204A, KCNA7,
GSE1, HNRNPF, COX19, PRR30, JMJD1C, DCT, BRWD1, RLN3, DCAF15, MTA2, PUM3, EPHB2, ZNF124, DAND5, HBE1, HNRNPD, SCO2, SGK2, ZNF683, SLC25A19, PET100, RBM5, CPT1C, SLC16A1, MTRFR,
ZNF763, REXO2, GNPTAB, CDC37L1, H4C9, SLC46A2, SP6, PPCDC, ATXN2, SYCE2, VPS39, RC3H1, HELZ, RPUSD3, ZNF490, OR51V1, CES1, ZFP91, MECR, PRDX6, PGPEP1L, PIM1, WDR86, ZNF462, MYBPC3,
EXOC7, SOS1, HADHA, VCAM1, E2F4, KGD4, GTSE1, WDR4, PHETA1, STARD10, LZIC, BACH1, MYB, ADCK5, KDM4C, A1BG, ATP13A4, LIPT1, ZNF680, CPNE7, HSP90AB1, KRTAP19-3, HIC1, SLC45A3, EPC1,
COL2A1, SPOCK1, ADCY6, SETD5, MICALL1, DOCK6, DACT1, ZNF521, KHDRBS1, YIPF5, INSL3, GARNL3, DIP2C, OSCP1, SHE, AMBRA1, RPS6KB1, PLCB2, ATG4B, RPS6KA1, RLIM, LYL1, PGCKA1, EEF1E1, SLC8A2,
PET117, SLC30A9, SNX27, SPOP, SLC38A4, SEL1L, GFM2, H2BC10, TFB1M, CARD14, KIAA2013, FAM222A, NOXA1, NRP2, CBLL1, ACKR4, STOML1, MRM3, ACTR5, OLFM1, TRIM40, GRSF1, FRG2C, H3C11, WDR59,
NSRP1, KRTAP4-4, OR13C2, PLAC8, VTCN1, WDR83OS, ANAPC13, TTC14, CDC25A, DNAJC19, SERF2, IQSEC3, SLC43A3, ATAD5, WRAP73, EZH2, DNAJC22, LRCH4, RPL41, CD99L2, CRYGA, GIT2, RCOR1, PAXIP1, GALT,
LDB1, NOSIP, OR10J5, TNRC18, PPCS, RMND1, DHX40, DERL2, MPV17, H2BC3, HPCAL1, CCL18, HK2, ZBTB16, SEMA6B, CCND3, ASF1A, PKP2, RNF207, DRD4, RAET1E, ENDOU, GBE1, LIPT2, ZNF692,
CBFB, GPRIN2, ANTXRL, MAP1LC3B2, SNAI3, DCPS, MAPK11, GADD45GIP1, TMEM145, PLEK, SPATC1, CTSW, CRYGC, MRPS33, COQ6, SERTAD1, SHOC2, ACACB, AGBL2, PTP4A3, MRPL42, CCNT1, PGLS, CARS2, YBX3,
ELL2, GALNS, FXYD2, CYP2A13, KRTAP13-2, PLG, GFI1B, CDH15, TM6SF1, MTG1, TNS1, ATG14, ELAVL1, RLN2, ARHGAP39, ZFYVE28, CCDC97, TRIM5, ZNF563, ZNF91, GCSH, KPNA6, TNFRSF14, CAVIN2, PROB1,
CAB39, JAK2, MRI1, LCE3C, PDE6D, PSG6, AACS, EPHA2, RPRD1A, SWI5, METTL5, ZNF526, SLC7A1, ATG4C, MRPS17, FKBP8, HES2, ARTN, IER3IP1, PMM2, TBC1D5, CLYBL, ZC3HAV1, PRRX2, ETV6,
PLEKHH3, SCAF1, SDHA, ATP1B3, ESRRA, NUDT2, SETMAR, FASTKD5, OR1L8, FCN1, TTC23, FCN3, IBA57, OR8S1, ARL11, HAGHL, APOBEC3G, RFTN1, NGRN, GATAD2A, RTL9, MCRIP1, ACADS, ACSM6, RXFP4,
MRPL2, PACS1, MCHR1, ATXN2L, ZMYND15, OAZ3, EIF4EBP3, MTO1, LCE4A, OXSM, B4GALNT4, STOM, SIK3, HIPK1, COA6, PAPPA, HOXD9, TRUB2, SLAMF8, PTPRU, TMEM106A, FKBP15, CCDC106, SLC27A1, ANKRD11,
OR2J2, CMIP, DHX30, TPRN, TRAK2, CD2BP2, ABHD11, DIPK2A, ZNF687, PCGF1, DARS2, TRMT10A, NARS2, EDC4, VSIG10, SLC6A17, SLC4A5, SNX3, PPM1G, MRPS15, IRS2, CWC27, PGBD2, WWC2, COG6,
KRT83, NDUFS3, METTL8, CYB5R5, PALM3, FRAT1, TFAP4, TRIM6, RAD51B, DPF3, NSFL1C, ADAT2, COL13A1, FSD1, RAPGEF3, UBR2, TRMT61A, FREM3, WFIKKN2, FKBP9, DLD, MRM2, SIM2, TCF12, FBXO11,
BRD1, MED15, CPLX1, IFITM1, NMNAT1, FTO, SSR2, CD300LB, TRNAU1AP, AK2, DNAJC24, STK4, DDX17, UBE2A, H3C6, GBX1, TIMM8A, IRF3, YDJC, CSRNP2, MIPEP, SMARCD1, FRMD4B, CCNJ, COX18,
SH2D4B, KCNMB1, PMFBP1, SYNCRIP, PRAMEF20, NKTR, SLC6A6, ZMYND8, TRPV4, DEFB131A, SEMA7A, SEPTIN8, DOT1L, PDIK1L, RNF213, DYRK1A, FKBPL, CRIPT, MTIF3, KEAP1, OTUD5, STK39, GNG4, STXBP1, KRTAP5-1,
DYNC2I2, YBEY, RBM18, RPIA, DNAAF3, TSPAN5, ERCC1, CENPO, THRAP3, ISCA1, STAG2, PAGR1, MOV10L1, GTPBP10, APOOL, ZMYM4, MYO1H, ARID3B, GTPBP8, CDKN2AIP, WBP2NL, WDR91, MRPL54, CENPP, DHODH,
CEP43, ASPSCR1, DOCK8, NTAQ1, COA3, SDHAF2, MACO1, MORF4L1, HMGN1, TRAF2, ANAPC7, MRPL3, RAB4B, TMEM161A, COLGALT1, GTPBP3, UCN2, TSNARE1, SAMD4B, PCDHGC5, ARL4A, GYG1, BABAM2, ADCY3, GATB,
PPP2R2B, MRPL20, H3C4, AUP1, MRPS7, ARMCX6, RTRAF, BEST2, SUMF1, TCEAL7, ANKRD65, LRG1, KRT7, MIOS, HLA-DPB1, PGM3, H2AC1, TCF23, SPRY2, YME1L1, SLC25A26, MRPL47, B3GNT4, NDUFS7, SLC38A2,
GNG10

Gene list: F36P
Myelodysplastic Syndromes cell line (Cancer Dependency Map)
Link: https://depmap.org/portal/cell_line/ACH-000487
